GO term: rRNA methyltransferase activity
Species: Drosophila melanogaster
Database: Gene Ontology annotations
Description: Catalysis of the transfer of a methyl group from S-adenosyl-L-methionine to a nucleoside residue in an rRNA molecule. The methyl group can be transfered to the nucleobase or to the ribose group of the nucleoside.
Identifier: GO:0008649
Parent terms: is a RNA methyltransferase activity; is a S-adenosylmethionine-dependent methyltransferase activity; is a catalytic activity, acting on a rRNA
Child terms with annotated genes: rRNA (adenine) methyltransferase activity (6); rRNA (cytosine) methyltransferase activity (6); rRNA (guanine) methyltransferase activity (3); rRNA (uridine) methyltransferase activity (4); rRNA (pseudouridine) methyltransferase activity (1)
Aspect: molecular function
Evidence codes: IBA biological aspect of ancestor; IEA electronic annotation; NAS non-traceable author statement

Genes annotated directly (3):
- CG10909 (uncharacterized protein): enables, IBA
- Fib (Fibrillarin): enables, IBA
- CG8939 (uncharacterized protein): enables, IEA

Complexes and other annotated entities (1):
- C/D small nucleolar ribonuclear protein complex: enables, NAS PMID:22065625

Further genes annotated to more specific terms (17):
- CG10903 (uncharacterized protein)
- CG11109 (uncharacterized protein)
- CG11837 (uncharacterized protein)
- CG12128 (uncharacterized protein)
- CG12863 (uncharacterized protein)
- CG14100 (uncharacterized protein)
- CG14683 (uncharacterized protein)
- CG3527 (uncharacterized protein)
- CG7137 (uncharacterized protein)
- CG8545 (uncharacterized protein)
- l(2)10685 (lethal (2) 10685)
- Mettl5 (Methyltransferase like 5)
- Mrm2 (Mitochondrial rRNA methyltransferase 2)
- mtTFB1 (Mitochondrial Transcription Factor B1)
- mtTFB2 (mitochondrial transcription factor B2)
- Nsun2 (NOP2-Sun domain family, member 2)
- Nsun5 (Nop2/Sun-like domain containing protein 5)
